Muckle-Wells syndrome
Danio rerio, Alliance of Genome Resources disease annotations

A syndrome characterized by episodic skin rash, arthralgias, and fever associated with late-onset sensorineural deafness and renal amyloidosis that has material basis in heterozygous mutation in the NLRP3 gene on chromosome 1q44.

Identifier: DOID:0050854
Synonyms: CAPS2; cryopyrin-associated periodic syndrome 2; FAMILIAL AMYLOID NEPHROPATHY WITH URTICARIA AND DEAFNESS; MWS; neutrophilic urticaria; UDA syndrome
Parent terms: is a autosomal dominant disease; is a urticaria; is a Cryopyrin-Associated Periodic Syndromes; is a Deafness; is a amyloidosis
Evidence codes: IEA electronic annotation

Associated genes (34):
- nlrc11 (NLR family, CARD domain containing 11): implicated via orthology, IEA based on NLRP3 (Hsa)
- si:dkey-71l4.4 (si:dkey-71l4.4): implicated via orthology, IEA based on NLRP3 (Hsa)
- si:ch211-76m11.3 (si:ch211-76m11.3): implicated via orthology, IEA based on NLRP3 (Hsa)
- si:ch211-181d7.1 (si:ch211-181d7.1): implicated via orthology, IEA based on NLRP3 (Hsa)
- si:ch211-196h16.5 (si:ch211-196h16.5): implicated via orthology, IEA based on NLRP3 (Hsa)
- si:dkey-121n8.7 (si:dkey-121n8.7): implicated via orthology, IEA based on NLRP3 (Hsa)
- si:ch211-187g4.1 (si:ch211-187g4.1): implicated via orthology, IEA based on NLRP3 (Hsa)
- rnh1 (ribonuclease/angiogenin inhibitor 1): implicated via orthology, IEA based on NLRP3 (Hsa)
- nlrc7 (NLR family CARD domain containing 7): implicated via orthology, IEA based on NLRP3 (Hsa)
- si:ch211-133h13.1 (si:ch211-133h13.1): implicated via orthology, IEA based on NLRP3 (Hsa)
- nlrp3 (NLR family pyrin domain containing 3): implicated via orthology, IEA based on NLRP3 (Hsa)
- si:ch73-24k9.2 (si:ch73-24k9.2): implicated via orthology, IEA based on NLRP3 (Hsa)
- si:ch211-149a19.3 (si:ch211-149a19.3): implicated via orthology, IEA based on NLRP3 (Hsa)
- si:dkey-11n14.1 (si:dkey-11n14.1): implicated via orthology, IEA based on NLRP3 (Hsa)
- si:dkey-82i20.1 (si:dkey-82i20.1): implicated via orthology, IEA based on NLRP3 (Hsa)
- si:dkeyp-100h4.1 (si:dkeyp-100h4.1): implicated via orthology, IEA based on NLRP3 (Hsa)
- si:dkey-7i4.1 (si:dkey-7i4.1): implicated via orthology, IEA based on NLRP3 (Hsa)
- si:ch73-286h23.3 (si:ch73-286h23.3): implicated via orthology, IEA based on NLRP3 (Hsa)
- nlrc9 (NLR family CARD domain containing 9): implicated via orthology, IEA based on NLRP3 (Hsa)
- si:dkey-230i18.2 (si:dkey-230i18.2): implicated via orthology, IEA based on NLRP3 (Hsa)
- si:ch211-226o13.1 (si:ch211-226o13.1): implicated via orthology, IEA based on NLRP3 (Hsa)
- il1fma (interleukin-1 family member A): implicated via orthology, IEA based on IL1RN (Hsa)
- si:ch211-181d7.2 (si:ch211-181d7.2): implicated via orthology, IEA based on NLRP3 (Hsa)
- nlrp3l2 (NLR family pyrin domain containing 3-like 2): implicated via orthology, IEA based on NLRP3 (Hsa)
- si:dkey-26m3.3 (si:dkey-26m3.3): implicated via orthology, IEA based on NLRP3 (Hsa)
- si:dkey-121n8.5 (si:dkey-121n8.5): implicated via orthology, IEA based on NLRP3 (Hsa)
- si:dkey-23k10.2 (si:dkey-23k10.2): implicated via orthology, IEA based on NLRP3 (Hsa)
- si:dkeyp-77c4.1 (si:dkeyp-77c4.1): implicated via orthology, IEA based on NLRP3 (Hsa)
- si:ch211-207e19.2 (si:ch211-207e19.2): implicated via orthology, IEA based on NLRP3 (Hsa)
- si:dkey-71l4.3 (si:dkey-71l4.3): implicated via orthology, IEA based on NLRP3 (Hsa)
- si:dkeyp-15a6.2 (si:dkeyp-15a6.2): implicated via orthology, IEA based on NLRP3 (Hsa)
- si:dkey-165e24.1 (si:dkey-165e24.1): implicated via orthology, IEA based on NLRP3 (Hsa)
- nlrc8 (NLR family CARD domain containing 8): implicated via orthology, IEA based on NLRP3 (Hsa)
- nlrp12l (NLR family pyrin domain containing 12-like): implicated via orthology, IEA based on NLRP3 (Hsa)
